microRNA set: GO0006885 regulation of ph
Species: Homo sapiens
Database: miEAA, miRWalk GO mature

microRNAs (19):
hsa-miR-31-3p hsa-miR-335-5p hsa-miR-199a-5p hsa-miR-331-3p hsa-miR-23b-3p hsa-miR-148b-3p hsa-miR-103a-3p hsa-miR-26b-5p hsa-miR-155-5p hsa-miR-548b-3p hsa-miR-421 hsa-miR-93-5p hsa-miR-122-5p hsa-miR-192-5p hsa-miR-21-5p hsa-miR-124-3p hsa-miR-1-3p hsa-miR-106b-5p hsa-miR-16-5p
